Organism: Homo sapiens
Source: Enrichr library COVID-19 Related Gene Sets 2021
Set type: gene sets from coronavirus studies: infection signatures, host interactors and screen hits
Resource: https://maayanlab.cloud/covid19/

Genes (442):
RPS6KA2, PPP1R3C, TYRO3, TJP2, SH3BP4, DOK7, RYR2, SLC5A2, SARDH, ARHGAP28, TIE1, UNC5B, HDAC5, ADRA2A, BCL9L, PDGFB, TBX2, NFATC4, VTN, GNA11, SLC25A42, CUL7, TBX5, RTKN2, FGFR1,
PALLD, SIPA1L3, MYO1D, PRRC2B, TBC1D16, EFNB1, KRABD3, BGN, MAP4K2, TSPAN18, CBFA2T3, CARD10, KCNC3, SHE, RTL6, MYH11, ENDOD1, PCDH12, ANTXR1, ADAMTS17, EPN2, PTPRU, ARMCX4, SCARF2, AFAP1L2,
TUFT1, ZBTB4, EDNRB, RIPOR1, SLIT3, CKMT2, OLFML2B, PLEKHA6, REM1, KIF13A, ADCY5, PEG3, AFAP1, CHN1, CHST2, ADAMTS10, MASP1, ST3GAL2, MYLIP, PLEKHG5, IL17RE, CASS4, CDR2L, MTCL1, PIEZO2,
HERC2, PLXNA1, SLC22A15, ANO1, PLD2, ARHGAP31, PDZD2, GATA5, TMEM94, ARHGAP23, CARNS1, FAT4, CLSTN1, RASA4, COL5A1, ADAMTS1, PALM, SERPINA1, CAMK2G, LAMA3, MARF1, MMRN2, PYGM, TRPC6, ADAM12,
NYNRIN, MMP2, ATP1B2, PRELP, DAAM2, PRICKLE1, ARHGEF15, SPEG, KANK2, ARRB1, RGL3, AGRN, SLCO3A1, ABLIM3, LTC4S, XYLT1, SLIT2, DYSF, EFCC1, AOC2, C1QTNF1, SUSD2, CTTN, SV2A, ADGRA2,
TTC28, MEGF8, PHEX, KLHL17, LAMB3, NEK8, CYYR1, KCND1, SPTB, RGS12, ARHGAP1, CXCL12, CNTN2, PPP1R26, IGSF10, DPYSL2, XPNPEP2, MPP2, PCDHGA8, WFDC1, ANK3, EFS, COL18A1, WSCD2, VWA5B1,
SLC12A4, SVEP1, FHL1, CREBL2, NECTIN1, ADCY3, COL5A3, MTSS2, PRR36, ARHGAP42, NGFR, DENND2A, MAGI3, PARP16, ARAP3, EGFLAM, KCNK3, SLCO2A1, MGRN1, TNNC1, ARHGEF10, CHST1, CCBE1, NEO1, RNF144A,
RXFP1, CDC42BPG, UACA, PTPRS, RASGRF2, MAPT, IGFBP3, KBTBD13, TRIM3, POSTN, ALAS2, PIP5K1C, MTCL2, MB, ARHGEF40, HEYL, CYTH3, EPHB4, ATN1, NRBP2, PDE1A, PLXNB1, MPZL1, ADCY2, LRRC4B,
LDB3, RGS5, CNTN3, ENDOV, OBSL1, EVI5L, CDH5, DLC1, TBX4, SPECC1L, LRSAM1, PCDH1, ADAMTS13, FAM13C, GNAO1, SCTR, CDC42EP2, GRIP2, MYH6, XPC, LARGE1, NKD2, CD93, SCARA3, NEURL1B,
THBS3, USP20, ITGA8, ATP11A, TCAF1, ARHGAP35, PTK7, CROCC, ACTA2, NPNT, PAPPA2, MN1, MYH10, CACNA1C, GFRA2, PKD1, FAT1, KIF26A, MAML3, TNNI3, BCORL1, ADAMTSL5, TCAP, TNXB, FZD6,
ATP2B4, DOCK6, TSC2, TNS1, PDGFRB, SPNS2, SLC19A1, TMEM8B, TULP4, DCHS1, EPHB3, ABL1, LTBP3, PTPRF, ANGPT2, SCUBE3, COL4A3, NMNAT2, LAMA4, ADCY9, SH3RF3, IQSEC1, RECK, PRRT4, KDR,
MAGI1, ITGA9, MMP11, ZNF516, FNDC4, PDLIM3, COL4A1, NRXN2, MAP6, MFHAS1, GALM, ALPK3, PAMR1, FRAS1, IRS1, VWF, PRR12, MMP28, ADGRL2, ACTC1, KANK4, LTBP4, SLC16A2, COL6A5, DMRTC2,
FRRS1L, SYT13, SNED1, NCKAP5, HR, SUSD5, KIF3C, CDC42BPA, ABCG1, LAMB2, MACF1, MEGF6, TPRA1, PXDN, CDH11, ADGRE5, SEMA3G, PHYHIPL, CDH13, APBB2, PTPRB, MINK1, FIGNL2, FBN1, SOX18,
PLPP3, FLT4, COL6A2, BMP1, AMDHD1, MAP1A, SVIL, DHRS7C, NOTCH3, NCOR2, GALNT16, ITPR3, CAMK2A, SH3PXD2A, TPCN1, MAP3K12, VANGL2, COL6A3, CADM1, STARD13, THRA, ARHGEF25, SH3TC1, JUP, SCARF1,
MRC2, STARD8, FOXF2, ATG13, LTBP2, SEMA6A, PHLPP1, STON1, LRP4, ITPKB, BMP6, SPON2, COL4A2, SYNDIG1, FAM171A1, NBEA, DAG1, RHBDL3, SKI, CYB5R3, TMEM119, VSTM4, RUNX1T1, CD248, PFKM,
ZNF503, PKNOX2, SMTN, LMOD1, CKM, CEP170B, MGLL, ZNF608, TSHZ1, DSCAML1, SLC4A3, EPHA1, LAMA2, PHLDB1, BTBD2, PLN, SDK1, MYBPHL, SHANK3, SLC22A17, ZNF641, ULK1, PCDH17, HS6ST1, LMTK1,
RASL12, SIPA1L2, ROR2, MPP3, CSNK1E, AKAP8L, FREM1, PLCG1, NDST1, DMTN, COL12A1, DENND3, P2RX1, AOC3, FBXO32, HSPG2, PITPNM3, TMEM63B, CNKSR3, NREP, MMP15, LMCD1, FMOD, SLC2A10, NTRK3,
RARG, FADS2, FZD1, KCTD9, VEGFA, NR2F2, COL1A1, TJP1, EDNRA, MYO1C, APLNR, SREBF1, HID1, AMOTL1, ADGRL1, NAV2, BAHCC1

Gene list: Top 500 down genes for SARS-CoV-2 infection in Mesocricetus auratus hamster lung Day 5 from GSE162208
Study: GSE162208
